Organism: Homo sapiens
Source: Human Phenotype Ontology gene annotations

Genes with this phenotype in their diseases (16):
- SLC26A2 (solute carrier family 26 member 2): Diastrophic dysplasia (ORPHA:628, occasional)
- KRAS (KRas proto-oncogene, GTPase): Encephalocraniocutaneous lipomatosis (ORPHA:2396, frequent)
- IDH1 (isocitrate dehydrogenase (NADP(+)) 1): Ollier disease (ORPHA:296, very frequent)
- ENG (endoglin): Hereditary hemorrhagic telangiectasia (ORPHA:774, frequent)
- GNAQ (G protein subunit alpha q): Sturge-Weber syndrome (ORPHA:3205, occasional)
- PTH1R (parathyroid hormone 1 receptor): Ollier disease (ORPHA:296, very frequent)
- SMAD4 (SMAD family member 4): Hereditary hemorrhagic telangiectasia (ORPHA:774, frequent)
- AKT1 (AKT serine/threonine kinase 1): Proteus syndrome (ORPHA:744, frequent)
- PIK3CA (phosphatidylinositol-4,5-bisphosphate 3-kinase catalytic subunit alpha): Megalencephaly-capillary malformation-polymicrogyria syndrome (ORPHA:60040, very frequent)
- IDH2 (isocitrate dehydrogenase (NADP(+)) 2): Ollier disease (ORPHA:296, very frequent)
- GDF2 (growth differentiation factor 2): Hereditary hemorrhagic telangiectasia (ORPHA:774, frequent)
- TEK (TEK receptor tyrosine kinase): Blue rubber bleb nevus syndrome (ORPHA:1059, very frequent)
- FGFR1 (fibroblast growth factor receptor 1): Encephalocraniocutaneous lipomatosis (ORPHA:2396, frequent)
- ACVRL1 (activin A receptor like type 1): Hereditary hemorrhagic telangiectasia (ORPHA:774, frequent)
- FGFR2 (fibroblast growth factor receptor 2): Cutis gyrata-acanthosis nigricans-craniosynostosis syndrome (ORPHA:1555, very frequent)
- PTEN (phosphatase and tensin homolog): Bannayan-Riley-Ruvalcaba syndrome (ORPHA:109, very frequent); Segmental outgrowth-lipomatosis-arteriovenous malformation-epidermal nevus syndrome (ORPHA:137608, very frequent)

Phenotype: Visceral angiomatosis
Identifier: HP:0100761
Parent terms: is a Hemangiomatosis
